interleukin-12-mediated signaling pathway
Xenopus tropicalis, Gene Ontology annotations

The series of molecular signals initiated by interleukin-12 binding to its receptor on the surface of a target cell, and ending with the regulation of a downstream cellular process, e.g. transcription.

Identifier: GO:0035722
Synonyms: IL-12-mediated signaling pathway; interleukin-12-mediated signalling pathway
Parent terms: is a cytokine-mediated signaling pathway; part of cellular response to interleukin-12
Aspect: biological process
Evidence codes: IBA biological aspect of ancestor

Genes annotated directly (2):
- il12b (interleukin 12B): involved in, IBA
- LOC100493914: involved in, IBA
